# GO0000502 proteasome complex

Organism: Mus musculus
Source: miEAA, miRWalk GO mature

microRNAs (9):
mmu-miR-9-5p, mmu-let-7b-5p, mmu-miR-223-3p, mmu-miR-15a-5p, mmu-miR-19b-3p, mmu-miR-340-5p, mmu-miR-301b-3p, mmu-miR-26a-5p, mmu-miR-124-3p
